Organism: Mus musculus
Source: miEAA, GO Annotations mature

microRNAs (1):
mmu-miR-122-5p

microRNA set: positive regulation of lipid metabolic process (GO:0045834)
